SP4 (Sp4 transcription factor)
Homo sapiens, ChEA3 tissue library, urinary

Content: genes co-expressed with the factor in samples of this tissue

Co-expressed genes (300):
QKI, WAPL, GTF2A1, LRP6, FAM76B, STRBP, STRN3, RSBN1, SP3, PURG, RBM27, EPC2, APC, IRAK1BP1, ZNF14, TCF20, HIPK1, TNRC6C, ZNF644, UBR1, ZKSCAN4, PWWP2A, ZFR, GAPVD1, EMSY,
SIRT1, TXLNB, RALGAPA1, CD40LG, CTDSPL2, PPP2R5E, RC3H2, BTBD6P1, PPP4R3A, VPS54, RPS19P1, ANKRD17, RFX3, MSL2, EEF1A1P29, GRK3, CSNK1G3, CTB-52I2.4, EEF1A1P38, KLHL32, GRK6P1, EIF3EP1, STAG1, ANKRD13C, MIB1,
EEF1A1P7, ZBTB24, PFN1P1, RP11-241J12.3, CD180, SHISAL2B, ARHGAP5, FAM120C, RAPGEF6, RP11-119H12.4, PLA2G7, AC022182.2, PPP1R12A, AC013470.6, SF3B1, PDS5B, RAP1BP1, SEPTIN7P7, H3-5, RPS4XP10, CCT6A2P, RP11-57K17.1, EIF4BP7, ACTG1P21, GVINP1,
MTRNR2L10, CUL3, ABCF2P1, RP1-319M7.2, DNAJB1P1, RP11-618P17.4, NSD1, RP11-1217F2.1, RP11-154D3.1, HNRNPA1P64, AC005795.1, RP4-791C19.1, ACTG1P9, DPP3P1, TRIP12, KDM6A, RP11-23F23.3, TRIM23, UBBP1, RP11-572M11.2, PRR13P4, FOXN3P1, TMEM35A, KAT6A, HNRNPA1P18,
SEPTIN7P8, PFN1P11, WASF4P, EIF2S3B, RPL21P6, RP11-51L5.5, RPS4XP17, RPL36AP6, RP11-295H24.3, SSX13P, EEF1A1P17, ZNF233, XTBD1P1, AC005077.7, NUCKS1P1, HNRNPH1P2, NUCLEOLINP2, KCNA4, CSNK1A1L, HS6ST1P1, RP11-430C1.2, RP11-147K6.2, RP11-697N18.1, DHX9P1, RP11-161H23.10,
PTBP1P, RPS7P11, SPAG9, MTRNR2L13, AC104076.2, ATP2B1, RPL5P29, CTB-85P21.1, BRAFP1, NPM1P49, RP11-490K7.1, POTEJ, UBBP3, MT1P3, RANP4, ACTG1P17, RP3-417G15.1, DAZAP2P1, EMBP1, JMY, RPL17P51, ZNF625, RP4-570O12.2, RP3-393P12.1, RP11-74E24.2,
RP4-775C13.1, NPM1P6, RP11-164H5.1, RP6-204F4.2, RPS23P7, RIOK3P1, CLIC4P1, MTND5P10, RP11-538P18.1, CTBP2P7, ERBIN, RP11-313E4.1, CNN2P10, HNRNPH1P3, HSP90AA6P, DNAJA1P5, ELL2P1, PTP4A1P2, RP4-764D2.1, MSNP1, SDAD1P2, ZNF322P1, IPO7P2, EEF1B2P6, USP8P1,
RP11-676M6.1, OLA1P1, UBBP4, RP11-185N2.1, RP11-386M24.4, RP11-126D17.1, B3GNT2P1, FAM9A, RP11-77P16.1, SDC4P, RP11-129H15.4, AC104131.1, RP11-347H15.2, RBMY2FP, POTEKP, BMPR1AP1, AC109631.1, RPL17P20, RPL35P5, AC068137.13, DMRTC1, RP11-16E23.4, RPL7AP38, RP11-529G21.3, CALM2P3,
KIF1B, CTB-95D12.1, RPLP1P11, HNRNPA1P43, RPS4XP3, RP11-352B15.5, RPS7P6, RP11-514O12.4, RP11-30M20.1, NIPBL, RP11-51O6.1, RP11-110J1.2, YWHAQP7, VPS35P1, PTMAP1, RPL7P5, RP11-166J22.1, RP11-32B5.1, RP11-138H8.4, RP3-406A7.3, HSP90AB7P, SNX19P2, RPS15AP9, AC009413.2, RPSAP25,
FAM216B, B3GAT2, RP4-580O19.2, RP11-325P15.2, ENTR1P2, CTD-2061E19.1, RP11-229A12.2, RP11-329A14.2, CLIC1P1, RP1-182O16.1, RP11-804M7.2, RP11-252I13.1, STK24P1, ACTBP11, CTC-512J14.7, RP5-836E8.1, RPL19P14, APPL1, RP11-274B18.3, H4C12, HMGA1P6, PPATP1, RPL21P13, CTD-2122P11.1, COP1P1,
RPS4XP19, RPL30P14, R3HDM2P2, OR7A17, HMGN2P22, CCNQP3, EIF5P1, ZNF106, CCT4P1, HSPA9P1, AC006445.6, SUCLA2P3, TMED10P1, BTF3P9, ARL6IP1P1, RP11-347C18.1, AC114755.4, PLEKHA3P1, AC017079.3, NPM1P8, ARL2BPP2, AKAP17BP, RP11-7D5.2, ANP32BP1, CEP295NL,
RP11-343B5.1, EIF4A1P10, HMGB1P17, TUBB8P6, RP11-78H18.2, ITPR1, RP11-804H8.5, AC079150.2, RP11-204K16.1, RP11-124D2.7, AC108039.1, TCP1P1, NF1P12, RPL10P1, TUBB8P9, PRPF38AP1, PCNPP3, RP13-75G22.1, RP11-672L10.5, RPL3P2, XPOTP1, ATP8A1, RP11-369G6.2, ALDOAP2, RP4-803A2.1
